# SUMO conjugating enzyme activity

Organism: Candida parapsilosis CDC317
Source: Gene Ontology annotations
Aspect: molecular function
Evidence codes: IEA electronic annotation

Isoenergetic transfer of SUMO from one protein to another via the reaction X-SUMO + Y = Y-SUMO + X, where both the X-SUMO and Y-SUMO linkages are thioester bonds between the C-terminal amino acid of SUMO and a sulfhydryl side group of a cysteine residue.

Genes annotated directly (1):
- CPAR2_205740 (E2 SUMO-conjugating protein): enables, IEA

Identifier: GO:0061656
Parent terms: is a SUMO transferase activity; is a ubiquitin-like protein conjugating enzyme activity
